# Eye Neoplasms

Organism: Homo sapiens
Source: Rat Genome Database disease ontology annotations
Further genes annotated only to more specific terms: 853
Evidence codes: EXP inferred from experiment; ISO sequence orthology

Tumors or cancer of the EYE.

Genes annotated directly (4):
- ACVR1 (activin A receptor type 1): ISO PMID:21504908
- CCL2 (C-C motif chemokine ligand 2): ISO PMID:18958307
- KDR (kinase insert domain receptor): EXP from CTD PMID:35917945
- TP53 (tumor protein p53): ISO PMID:21504908

Identifier: DOID:9004059
Synonyms: eye neoplasm; neoplasm of eye; neoplasm of eye proper; ocular tumor
Parent terms: is a eye disease; is a Neoplasms by Site
Child terms with annotated genes: eyelid benign neoplasm (2); ocular cancer (850); Ocular Paraneoplastic Syndromes (1); Retinal Neoplasms (19); Uveal Neoplasms (831); Conjunctival Neoplasms (2)
